GO term: attachment of spindle microtubules to kinetochore
Species: Sus scrofa
Database: Gene Ontology annotations
Description: The process in which spindle microtubules become physically associated with the proteins making up the kinetochore complex.
Identifier: GO:0008608
Synonyms: attachment of spindle microtubules to chromosome; kinetochore-microtubule attachment; microtubule anchoring at kinetochore; spindle chromosome attachment; spindle kinetochore attachment
Parent terms: is a cell cycle process; part of metaphase chromosome alignment
Child terms with annotated genes: sister chromatid biorientation (2); attachment of mitotic spindle microtubules to kinetochore (13)
Aspect: biological process
Evidence codes: IBA biological aspect of ancestor; IEA electronic annotation

Genes annotated directly (3):
- TEX14 (testis expressed 14, intercellular bridge forming factor): involved in, IEA; IBA
- ABRAXAS2 (abraxas 2, BRISC complex subunit): involved in, IBA; IEA
- PRODH2 (proline dehydrogenase 2): involved in, IEA; IBA

Genes annotated directly: involved in, IEA (9):
EML4, SGO1, SPC25, BUB3, SPC24, CENPE, NUF2, KNL1, NDC80

Genes annotated directly: involved in, IBA (5):
- ABRAXAS1 (abraxas 1, BRCA1 A complex subunit)
- CEP57 (centrosomal protein 57)
- CEP57L1 (centrosomal protein 57 like 1)
- F1SMH1
- ZNF207 (zinc finger protein 207)

Further genes annotated to more specific terms (11):
AURKB, CDT1, CENPC, CEP192, KIF2C, MAD1L1, MIS12, RB1, SKA1, SKA2, SKA3
